Organism: Danio rerio
Source: Alliance of Genome Resources disease annotations
Evidence codes: IEA electronic annotation

Associated genes (1):
- ap1s1 (adaptor related protein complex 1 subunit sigma 1): implicated via orthology, IEA based on AP1S1 (Hsa)

Disease: MEDNIK syndrome
A syndrome characterized by mental retardation, enteropathy, deafness, peripheral neuropathy, ichthyosis, and keratoderma. It is cause by homozygous mutation in the AP1S1 gene on chromosome 7q22.
Identifier: DOID:0060483
Synonyms: AP1S1-RELATED CONDITION; EKV3; erythrokeratodermia variabilis 3; erythrokeratodermia variabilis, Kamouraska type; impaired intellectual development, enteropathy, deafness, peripheral neuropathy, ichthyosis, and keratoderma; MEDNIK
Parent terms: is a erythrokeratodermia variabilis; is a syndrome
